tracheolar cell
Drosophila melanogaster, FlyBase phenotype annotations (phenotypic class, or the anatomical structure affected)

Specialized cell of the tracheal system that forms the secondary and terminal branches (tracheoles) of the tracheal tree. Each forms a secondary branch of a primary trachea. This secondary branch itself branches into multiple tracheoles within fine cytoplasmic projections that invade (tracheate) target tissues. Tracheolar cells are the main site of respiratory gaseous exchange within the tracheal system.

Identifier: FBbt:00005048
Synonyms: tracheal end cell; tracheoblast
Parent terms: is a tracheocyte
Child terms with annotated genes: mestracheon (1); secondary tracheal branch (4)

Genes whose perturbation gives this phenotype (3):
- wg (wingless): wg<l-12> (wandering third instar larval stage, heat sensitive) PMID:23423438
- N (Notch): N<l1N-ts1> (wandering third instar larval stage, heat sensitive) PMID:23423438
- shg (shotgun): shg<2> PMID:16831830

Further genes annotated to more specific terms (5):
bnl crp mmy Tango1 pio
